# response to steroid hormone

Organism: Homo sapiens
Source: Harmonizome dataset GO Biological Process Annotations 2015
Set type: biological process

Any process that results in a change in state or activity of a cell or an organism (in terms of movement, secretion, enzyme production, gene expression, etc.) as a result of a steroid hormone stimulus. (Gene Ontology, GO_0048545)

Genes (314):
AACS, AANAT, ABCA2, ABCC2, ACADS, ACOD1, ACR, ACSBG1, ACSL6, ACTA1, ACVR1, ADAM9, ADCYAP1, ADCYAP1R1, ADIPOQ, ADM, AGL, AGTR2, AGXT, AKR1C3, ALDH1A2, ALDH3A1, ALPL, ANXA1, APOA1,
APOA2, AQP1, AQP4, AREG, ARG1, ARNT2, ARSA, ARSB, ASH2L, ASS1, ATP1A1, ATP1A2, ATP1A3, AVP, AVPR1A, BAD, BCAS3, BCHE, BCKDHB, BCL2, BDH1, BGLAP, BID, BMP6, BMP7,
BRCA1, CA2, CA4, CA9, CAD, CALCR, CALR, CASP8, CASP9, CAV1, CCDC62, CCL2, CCN2, CCNA2, CCND1, CD24, CD38, CDK4, CDKN1A, CDKN1B, CDO1, CEBPA, CFTR, CITED1, CITED2,
CITED4, CLDN4, CNGA3, COL1A1, CPN1, CPS1, CRH, CRHBP, CRIPAK, CRYAB, CTNNA1, CTNNB1, CTSV, CYP11A1, CYP17A1, CYP1A2, CYP27B1, DEFB1, DHH, DRD4, DSG1, DSG2, DTYMK, DUSP1, EDN1,
EGFR, EGR1, ELK1, ENG, EP300, EPO, ESR1, ETS1, F7, FAS, FBXO32, FECH, FGF10, FLT3, FOS, FOSB, FOSL1, FOSL2, FOXA1, GAL, GATA3, GATA4, GATA6, GBA1, GH1,
GHRHR, GHRL, GJB2, GLI3, GNRH1, GOT1, GPER1, GPR83, GPX1, GPX4, GRIK4, GSTM3, H2AZ1, HCAR1, HEY1, HMGB2, HMOX1, HNMT, HOXB13, HSD11B2, HTR1B, HTR5A, HTR6, IDH1, IGF2,
IGFBP2, IGFBP7, IHH, IL10, IL1RN, IL22, IL4R, IL6, ISL1, JUNB, KAT5, KCNJ10, KCNJ11, KLF9, KMT2D, KRAS, KRT19, LOX, MAOB, MAP2K1, MAPK1, MAPK15, MBP, MDK, MDM2,
MED1, MGARP, MMP14, MMP15, MSTN, MSX2, MTAP, MYOD1, MYOG, NCF2, NCOA1, NEFL, NGF, NKX2-2, NKX3-1, NOTCH1, NPC1, NQO1, NR1H3, NR2F2, NR3C1, NRF1, NTRK3, OCSTAMP, OGA,
OGG1, OXT, OXTR, PAQR7, PAQR8, PCK2, PDCD7, PDGFA, PDGFB, PDGFRB, PDX1, PELP1, PFKFB1, PLAT, PLN, PPARG, PPARGC1B, PSPH, PTCH1, PTEN, PTGDS, PTGS2, PTPRN, PTPRU, RAMP2,
RAMP3, RARA, RBBP5, RELA, REST, RGS9, RNF14, RPS6KB1, RUVBL2, S100B, SCGB1A1, SDC1, SERPINA1, SERPINA7, SERPINB9, SERPINF1, SFRP1, SFTPC, SLC18A2, SLC25A36, SLC34A1, SLC34A2, SLC6A1, SLC6A4, SLIT2,
SLIT3, SMAD6, SMYD3, SOCS2, SOX30, SPARC, SPHK1, SPP1, SRC, SRD5A2, SREBF1, SST, SSTR1, SSTR2, SSTR3, SSTR4, SSTR5, STAR, STAT3, STAT5B, STC1, STRN3, TACR1, TACR3, TAT,
TEK, TFAP4, TFF1, TGFB1, TGFB2, TGFB3, TGFBR2, TH, THBS1, TK1, TLR2, TNF, TNFRSF11B, TNFRSF1A, TPH2, TRH, TRIM24, TRIM25, TRIM63, TSHB, TSPO, TXNIP, TYMS, UBE2L3, UCN,
UCN2, UCN3, UCP3, UGT1A1, UGT3A2, URI1, UTS2, WBP2, WFDC1, WNT7A, WNT7B, WNT8B, ZNF366, ZNF703

Link: http://amigo.geneontology.org/amigo/term/GO:0048545
